Organism: Aspergillus nidulans FGSC A4
Source: Gene Ontology annotations
Aspect: biological process
Evidence codes: IBA biological aspect of ancestor; IEA electronic annotation; IMP mutant phenotype

Genes annotated directly (2):
- ANIA_06325 (putative pyrimidine 5'-nucleotidase): involved in, IBA
- ANIA_01202 (protein ndxA): acts upstream of or within, IMP PMID:24018665

Genes annotated directly: involved in, IEA (4):
ANIA_05655, ANIA_05939, ANIA_09402, ANIA_10661

Further genes annotated to more specific terms (26):
ANIA_08204, AN8861, ANIA_03223, ANIA_04255, tpiA, pdeA, ANIA_02180, ANIA_02638, ANIA_01888, ANIA_02334, ANIA_00210, gpdA, ANIA_05908, ANIA_03059, pgkA, pkiA, ANIA_02583, ANIA_10096, isn1, ANIA_00271, ANIA_03331, ANIA_02875, ANIA_06251, ANIA_06037, enoA,
hxkA

GO term: nucleotide catabolic process
The chemical reactions and pathways resulting in the breakdown of nucleotides, any nucleoside that is esterified with (ortho)phosphate or an oligophosphate at any hydroxyl group on the glycose moiety; may be mono-, di- or triphosphate; this definition includes cyclic-nucleotides (nucleoside cyclic phosphates).
Identifier: GO:0009166
Synonyms: nucleotide breakdown; nucleotide catabolism; nucleotide degradation
Parent terms: is a nucleotide metabolic process; is a nucleoside phosphate catabolic process
Child terms with annotated genes: purine nucleotide catabolic process (26); pyrimidine nucleotide catabolic process (2); deoxyribonucleoside triphosphate catabolic process (4); cyclic nucleotide catabolic process (1); ribonucleotide catabolic process (22); diadenosine polyphosphate catabolic process (1); pyridine nucleotide catabolic process (21)
